Phospholipidosis
Homo sapiens, DisGeNET, all sources

UMLS: C3805040
Class: Disease or Syndrome

Score 0.1 to 0.3 (1):
- FCGR2B (Fc gamma receptor IIb)

Score below 0.1, mostly text-mined (7):
- PLIN2 (perilipin 2)
- KCNH2 (potassium voltage-gated channel subfamily H member 2)
- LAMP2 (lysosome associated membrane protein 2)
- SMPD1 (sphingomyelin phosphodiesterase 1)
- SSTR2 (somatostatin receptor 2)
- XPR1 (xenotropic and polytropic retrovirus receptor 1)
- ATP13A2 (ATPase cation transporting 13A2)
